Gene set: gross
Species: Homo sapiens
Database: Harmonizome dataset GeneRIF Biological Term Annotations
Set type: biological term
Association: gene-biological term associations from literature-supported statements describing functions of genes
Measurement: association by literature curation

Genes (44):
APOE, ATP7A, BRCA1, BRCA2, CAMK2A, CFTR, COL4A5, CTBP2, CX3CL1, CX3CR1, DMD, ENAH, FANCA, FBN1, FGFR4, GAD2, HFE, HTT, ITGB4, KCNQ1, KRAS, LAMA2, LCK, LHB, MAD1L1,
MED23, MEN1, NF1, NUAK1, OPA1, PIP, PKD1, PPARD, PROS1, PTEN, RB1, RGS4, SCGB2A2, SDHD, TAFAZZIN, TOR1A, TP53, TSC2, UGT1A1
